RNA 3' uridylation
Homo sapiens, miEAA, miRPathDB GO Biological process mature

microRNAs (3):
- hsa-miR-629-5p
- hsa-miR-3201
- hsa-miR-4791
